# impaired ureteric peristalsis

Organism: Mus musculus
Source: Mouse Genome Informatics, Mammalian Phenotype annotations of single-gene genotypes

any anomaly in the wavelike sequence of involuntary muscular contraction and relaxation that passes along the ureter, thus propelling urine from the kidney pelvis to the urinary bladder

Genes whose perturbation gives this phenotype (4):
- Clmp (CXADR-like membrane protein): Clmp<tm1Fgr>/Clmp<tm1Fgr> PMID:29361518; Clmp<tm1.1Fgr>/Clmp<tm1.1Fgr> PMID:29361518
- Crim1 (cysteine rich transmembrane BMP regulator 1): Crim1<Gt(KST264)Byg>/Crim1<Gt(KST264)Byg> PMID:22488641
- Dlg1 (discs large MAGUK scaffold protein 1): Dlg1<tm1Jhm>/Dlg1<tm1Jhm> PMID:17172448
- Tshz3 (teashirt zinc finger family member 3): Tshz3<tm1Lafa>/Tshz3<tm1Lafa> PMID:18776146

Identifier: MP:0011480
Synonyms: impaired pyeloureteral peristalsis; impaired pyeloureteric peristalsis; impaired ureteral peristalsis
Parent terms: is a impaired muscle contractility; is a abnormal ureter physiology
